microRNA set: Slc26a5
Species: Mus musculus
Database: miEAA, miRTarBase mature

microRNAs (2):
- mmu-miR-694
- mmu-miR-186-5p
